Transcription factor: ZNF92 (zinc finger protein 92)
Species: Homo sapiens
Database: ChEA3, Enrichr query co-occurrence library
Content: the 300 genes that most often appear with the factor in gene lists submitted for enrichment analysis

Co-occurring genes (298):
ZNF107, NCOA3, ZNF138, ZNF273, ZNF254, ZNF267, ZNF708, ZNF680, EGR1, PTBP2, VRK1, ZNF675, FEM1C, ZNF91, LCOR, G2E3, ZNF43, MIS18BP1, ZNF85, KNL1, AURKB, ZNF678, CENPE, ASPM, BHLHE40,
KIF20B, LRIG1, ARRDC3, ZNF253, ZNF430, CHD6, ZNF493, ATAD2, PMAIP1, DBF4, CDC7, PKN1, ZNF100, CENPF, POLR1B, CXCR4, SGO2, B3GNT2, SMC3, ZNF518A, CDC6, DEK, ARHGAP42, PXDN, BCLAF1,
TTK, RNF138, ZNF184, DLGAP5, HNRNPU, SMC2, PIK3R1, RMI1, ZNF195, COLEC11, SKIL, FZD9, MKI67, NRIP1, ZNF117, IGF2BP3, FBXO5, ANP32E, TOP2A, RGS2, MSH2, ZNF714, LMNB1, SMC4, RBAK,
CKAP2, SP4, FOXN2, KIF14, MCM10, E2F7, SMIM29, KIF11, CKS2, ZNF721, PDPK1, HMGB1, GINS1, EMB, TFAM, CHD9, CDK1, ZNF681, HOOK1, USP1, ZNF644, ITM2C, BRCA2, POLR1G, WSB1,
ZNF480, CDK6, PHIP, BIRC3, DEPDC1B, DUSP5, DDIT4, TMPO, PRNP, CENPU, PLK2, ABCB1, XPO1, NUF2, KRR1, SLC39A10, FNBP1L, PHTF2, ZNF260, CDC25A, ZNF93, JUN, FIGNL1, SAMD9, RB1CC1,
MAD2L1, LBR, DUSP10, CENPQ, FAM111B, ZNF626, EFNA2, INSL6, CDCA7, BLM, MIER3, DNA2, BARD1, SOX4, ECT2, CISD2, ZNF431, ARL4C, SMARCAD1, MLF2, SLC4A7, CTDSP2, PHF3, NFIA, CDCA5,
ZNF227, RESF1, SERPINB8, CCNE2, ZNF608, EPRS1, SP3, AHR, CELSR1, CHD1, DTL, DMTF1, HSPH1, EEA1, TRPS1, SMCHD1, HMGCS1, EXO1, PLK4, MELK, PSIP1, CENPK, AZIN1, ARHGAP12, GNPDA1,
WDHD1, FKBP5, CHML, PLPP6, CDKN3, HMGB2, ARID5B, SACS, SNX16, ANLN, BCL11A, SPDL1, ZNF595, ZZZ3, RAD51AP1, SCOC, MYBL2, HOOK2, TMEM106B, ZFP36L1, FOS, CENPH, MIS18A, LRRCC1, SASS6,
DNAJB4, BMAL1, FOXN3, NR1D2, NDC80, HHAT, N4BP2, ETNK1, MATR3, DEPDC1, CHEK2, HMMR, ARID4B, ZNF302, FAM117B, IER5, ZBTB10, DDX21, HDAC9, PRP4K, ZNF567, CWC22, PNRC2, CEBPZ, SUZ12,
SKA2, EGLN3, TRIB1, HELLS, ZNF429, SSB, PARD6B, SRSF10, NFE2L3, KIF15, HIF1A, RPAP3, JMJD1C, MRPS7, SRSF3, TCF7L2, NOP58, ZRANB2, NASP, CBX3, TENT5A, ZNF146, ZNF519, THBS1, TOP2B,
RICTOR, DUSP12, PTMA, PIGU, PRKCSH, CCNA2, TRIM59, RRAS2, OSER1, ABLIM1, ID1, KIF2C, STMN1, ZNF638, AEBP2, EGFR, ZNF507, ZNF268, TBL1XR1, BTG2, SLC2A3, PODXL, MYC, SLC38A2, CD2AP,
ZNF33A, ATOSA, STK17B, DCUN1D1, CHD7, OSBPL8, ID2, TSC22D1, KLF10, MSH6, ZNF141, KLF12, SOCS3, SP100, MBNL1, CCNE1, SMARCA5, ZWINT, ATAD5, ZNF322P1, ARL5B, INSIG1, BCAT1
